Cortisol synthesis and secretion
Rattus norvegicus, miEAA, KEGG mature

microRNAs (11):
rno-miR-455-5p, rno-miR-7b, rno-miR-125a-3p, rno-miR-34a-5p, rno-miR-155-5p, rno-miR-125a-5p, rno-miR-133a-3p, rno-miR-7a-5p, rno-miR-181a-5p, rno-miR-290, rno-miR-93-5p
